Organism: Caenorhabditis elegans
Source: Gene Ontology annotations
Aspect: biological process
Evidence codes: IGI genetic interaction; IMP mutant phenotype

Genes annotated directly (13):
- age-1 (Phosphatidylinositol 3-kinase age-1): involved in, IMP PMID:16950159
- che-1 (C2H2-type domain-containing protein;Transcription factor che-1): involved in, IMP PMID:12588839
- daf-11 (Receptor-type guanylate cyclase daf-11;guanylate cyclase): involved in, IMP PMID:7828815
- daf-18 (Phosphatidylinositol 3,4,5-trisphosphate 3-phosphatase and dual-specificity protein phosphatase daf-18): involved in, IMP PMID:16950159; IGI with egl-30 (has input sodium chloride; occurs in ASER) PMID:20837997; IGI with pkc-1 (has input sodium chloride; occurs in ASER) PMID:20837997
- daf-22 (Non-specific lipid-transfer protein-like 2): involved in, IMP PMID:20929849
- daf-25 (Dauer abnormal formation protein 25): involved in, IMP PMID:21124868
- hsp-90 (Heat shock protein 90): involved in, IMP PMID:7828815
- mps-1 (MiRP K channel accessory Subunit): involved in, IMP PMID:12533541; IMP PMID:15799965
- mps-3 (MiRP K channel accessory Subunit): involved in, IMP PMID:15799965
- nep-2 (Neprilysin-2): involved in, IMP PMID:20929849
- pdk-1 (3-phosphoinositide-dependent protein kinase 1): involved in, IMP PMID:16950159
- pkc-1 (Protein kinase C;Protein kinase C-like 1B): involved in, IGI with daf-18 (has input sodium chloride; occurs in ASER) PMID:20837997
- snet-1 (Protein snet-1): involved in, IMP PMID:20929849

Further genes annotated to more specific terms (45):
adr-1 adr-2 aex-3 cab-1 ced-10 clec-38 clec-41 cwn-1 ebax-1 efn-4 egl-20 egl-4 grk-2 hst-2 ida-1 lin-18 mab-20 mig-1 mig-2 mnm-2 mom-5 ncx-9 nid-1 odr-8 osm-5
plx-2 pxn-1 rab-3 rap-3 rig-6 rpm-1 sax-3 slt-1 sup-17 ttx-3 unc-104 unc-31 unc-33 unc-40 unc-44 unc-5 unc-53 unc-6 unc-64 vab-1

GO term: regulation of chemotaxis
Any process that modulates the frequency, rate or extent of the directed movement of a motile cell or organism in response to a specific chemical concentration gradient.
Identifier: GO:0050920
Parent terms: is a regulation of response to external stimulus; is a regulation of locomotion
Regulates: regulates chemotaxis
Child terms with annotated genes: positive regulation of chemotaxis (12); negative regulation of chemotaxis (4); regulation of positive chemotaxis (3); regulation of axon guidance (35)
